Organism: Mus musculus
Source: Mouse Genome Informatics, Mammalian Phenotype annotations of single-gene genotypes

Genes whose perturbation gives this phenotype (4):
- Atp6v1b1 (ATPase, H+ transporting, lysosomal V1 subunit B1): Atp6v1b1<vtx>/Atp6v1b1<vtx> PMID:28934385
- Pou3f4 (POU domain, class 3, transcription factor 4): Pou3f4<tm1Cren>/Y PMID:10407036
- Slc26a4 (solute carrier family 26, member 4): Slc26a4<tm1Egr>/Slc26a4<tm1Egr> PMID:14690057
- hml: hml/hml PMID:21179397

Phenotype: small scala tympani
volume reduction of the division of the spiral canal of the cochlea lying on the basal side of the spiral lamina
Identifier: MP:0004862
Synonyms: reduced scala tympani
Parent terms: is a abnormal scala tympani morphology
